# Systemic candidiasis

Organism: Homo sapiens
Source: DisGeNET, all sources
Class: Disease or Syndrome

Score below 0.1, mostly text-mined (73):
- IL17A (interleukin 17A)
- HSP90AA1 (heat shock protein 90 alpha family class A member 1)
- MBL2 (mannose binding lectin 2)
- CD101 (CD101 molecule)
- CARD9 (caspase recruitment domain family member 9)
- CCR1 (C-C motif chemokine receptor 1)
- CX3CR1 (C-X3-C motif chemokine receptor 1)
- IFNG (interferon gamma)
- LGALS3 (galectin 3)
- TLR2 (toll like receptor 2)
- DBF4 (DBF4-CDC7 kinase regulatory subunit)
- FXYD4 (FXYD domain containing ion transport regulator 4)
- CLEC7A (C-type lectin domain containing 7A)
- ALS3 (amyotrophic lateral sclerosis 3 (autosomal dominant))
- APCS (amyloid P component, serum)
- BUB1B (BUB1 mitotic checkpoint serine/threonine kinase B)
- MYRF (myelin regulatory factor)
- CAT (catalase)
- CBLB (Cbl proto-oncogene B)
- CTSC (cathepsin C)
- CHEK1 (checkpoint kinase 1)
- CCR5 (C-C motif chemokine receptor 5)
- CYP51A1 (cytochrome P450 family 51 subfamily A member 1)
- ELK3 (ETS transcription factor ELK3)
- ENO1 (enolase 1)
- ERN1 (endoplasmic reticulum to nucleus signaling 1)
- FCGR1A (Fc gamma receptor Ia)
- FCGR1BP (Fc gamma receptor Ib, pseudogene)
- MTOR (mechanistic target of rapamycin kinase)
- NR5A2 (nuclear receptor subfamily 5 group A member 2)
- IFIT2 (interferon induced protein with tetratricopeptide repeats 2)
- IFNB1 (interferon beta 1)
- IGHG3 (immunoglobulin heavy constant gamma 3 (G3m marker))
- IL1B (interleukin 1 beta)
- CXCR1 (C-X-C motif chemokine receptor 1)
- IL13 (interleukin 13)
- IL15 (interleukin 15)
- SH2D1A (SH2 domain containing 1A)
- MTX1 (metaxin 1)
- NOS3 (nitric oxide synthase 3)
- P2RX5 (purinergic receptor P2X 5)
- SERPINB6 (serpin family B member 6)
- PSAP (prosaposin)
- CCL3 (C-C motif chemokine ligand 3)
- CCL4 (C-C motif chemokine ligand 4)
- SOD1 (superoxide dismutase 1)
- THBS1 (thrombospondin 1)
- CDR3 (Cerebellar degeneration-related autoantigen-3)
- IRS4 (insulin receptor substrate 4)
- SOCS1 (suppressor of cytokine signaling 1)
- ATP6V0D1 (ATPase H+ transporting V0 subunit d1)
- ATP6V1F (ATPase H+ transporting V1 subunit F)
- SETD1A (SET domain containing 1A, histone lysine methyltransferase)
- CAP1 (cyclase associated actin cytoskeleton regulatory protein 1)
- CXCL13 (C-X-C motif chemokine ligand 13)
- MBL3P (mannose-binding lectin family member 3, pseudogene)
- UBASH3A (ubiquitin associated and SH3 domain containing A)
- TLR9 (toll like receptor 9)
- ATG16L1 (autophagy related 16 like 1)
- NBEAL1 (neurobeachin like 1)
- ZC3H12A (zinc finger CCCH-type containing 12A)
- MAP1LC3B (microtubule associated protein 1 light chain 3 beta)
- UBASH3B (ubiquitin associated and SH3 domain containing B)
- LRRCC1 (leucine rich repeat and coiled-coil centrosomal protein 1)
- CLEC6A (C-type lectin domain containing 6A)
- CD300LF (CD300 molecule like family member f)
- VMA12 (vacuolar ATPase assembly factor VMA12)
- PLB1 (phospholipase B1)
- ATP6V0D2 (ATPase H+ transporting V0 subunit d2)
- IRGM (immunity related GTPase M)
- MIR204 (microRNA 204)
- MIR211 (microRNA 211)
- LOC108281177

UMLS: C0153252
